JOSD2
Homo sapiens, Harmonizome dataset Pathway Commons Protein-Protein Interactions

Josephin domain containing 2. This gene encodes a protein containing a Josephin domain. Josephin domain-containing proteins are deubiquitinating enzymes which catalyze the hydrolysis of the bond between the C-terminal glycine of the ubiquitin peptide and protein substrates. Alternatively spliced transcript variants encoding multiple isoforms have been observed for this gene. [provided by RefSeq, Jul 2012] (NCBI Entrez Gene Database, 126119)

Link: http://www.ncbi.nlm.nih.gov/gene/126119
Set type: interacting protein
Association: protein-protein associations from low-throughput or high-throughput protein-protein interaction data
Measurement: association by data aggregation

Genes (8):
AHCYL1, AHCYL2, PLA2G2A, SMARCA2, STUB1, TRAPPC2, TYSND1, UBC
